Pathway: Bone morphogenetic proteins signaling pathway
Species: Rattus norvegicus
Database: Rat Genome Database Pathway Ontology annotations
Description: The bone morphogenetic proteins (BMP) are related to TGF-beta and activins and are members of the TGF-beta superfamily. The BMP signaling pathway plays important roles in induction and patterning of the mesoderm. BMP pathway cross-talks to other pathways such as TGF-beta, Wnt, MAPK, Notch, JAK-STAT and others.
Identifier: PW:0000330
Parent terms: is a transforming growth factor-beta superfamily mediated signaling pathway; is a signaling pathway pertinent to development
Evidence codes: IMP mutant phenotype; ISO sequence orthology; ISS sequence or structural similarity

Genes annotated directly (8):
- Bmp2 (bone morphogenetic protein 2): IMP PMID:16361357; ISO from PID
- Bmp4 (bone morphogenetic protein 4): ISO from PID; ISO PMID:18985159
- Bmpr2 (bone morphogenetic protein receptor type 2): IMP PMID:16361357; ISO from PID
- Slc39a13 (solute carrier family 39 member 13): ISO PMID:18985159
- Smad1 (SMAD family member 1): IMP PMID:16361357; ISO from PID; ISO PMID:18985159
- Smad5 (SMAD family member 5): IMP PMID:16361357; ISO from PID; ISO PMID:18985159
- Smad9 (SMAD family member 9): IMP PMID:16361357; ISO from PID
- Stambp (Stam binding protein): ISS PMID:11483516

Genes annotated directly: ISO from PID (36):
Ahsg, Bambi, Bmp6, Bmp7, Bmpr1a, Bmpr1b, Cer1, Chrd, Chrdl1, Ctdsp1, Ctdsp2, Ctdspl, Fst, Grem1, Gsk3b, Hjv, Map3k7, Mapk1, Nog, Nup214, Ppm1a, Ppp1ca, Ppp1r15a, Rgma, Rgmb,
Ski, Smad4, Smad6, Smad7, Smurf1, Smurf2, Sostdc1, Tab1, Tab2, Xiap, Zfyve16
